urate biosynthetic process
Sus scrofa, Gene Ontology annotations

The chemical reactions and pathways resulting in the formation of urate, the anion of uric acid, 2,6,8-trioxypurine.

Identifier: GO:0034418
Synonyms: urate biosynthesis; urate formation; urate synthesis; uric acid biosynthetic process
Parent terms: is a small molecule biosynthetic process; is a urate metabolic process; is a purine-containing compound biosynthetic process
Aspect: biological process
Evidence codes: IEA electronic annotation

Genes annotated directly (1):
- PRPS1 (phosphoribosyl pyrophosphate synthetase 1): involved in, IEA
